ZNF559 (zinc finger protein 559)
Homo sapiens, ChEA3 tissue library, lung

Content: genes co-expressed with the factor in samples of this tissue

Co-expressed genes (300):
ZNF441, SLFN12L, ZNF708, N4BP2L2, SHPRH, THUMPD1, KIAA0825, ZNF43, ARHGAP15, HEMK2, CCDC66, ZNF224, KLRD1, CENPC, DDHD1, ZNF585A, ZNF480, ESCO1, TBCK, LNPEP, ZNF107, ZNF559-ZNF177, CLEC2D, ZNF555, ZNF736,
PPIP5K2, ATF7IP, ZNF493, CYP20A1, PDE3B, ZNF37BP, S100PBP, ZNF549, ZNF529, CTD-2245F17.3, ZNF85, FGGY, ANKRD49, THAP6, RP11-9J18.1, IKZF3, ZNF439, SENP7, ZNF83, CWF19L2, PGBD2, SP4, PUS7L, ZNF429, ZNF814,
ZNF675, SP100, TPK1, FRYL, CA5B, TMEM170A, PPP2R2B, ZNF292, AGO3, REV3L, RRN3P1, MDM4, USP33, COA1, FNTA, USP15, RAPGEF6, FER, ANKRD44, TMEM161B, ZNF506, LRIG2, CRLF3, PTPN4, MED28,
SRGAP3, ZNF430, MBD5, PARP15, ZNF776, ZNF571, ZNF562, POLR1HASP, CNTRL, AC017081.1, AC017081.3, MCPH1, HELB, DMTF1, ELMO1, RP11-504P24.3, ZBTB37, CCDC144BP, INIP, RP11-226E21.4, ANKRD12, TRIM22, ASPA, TMEM229B, RP11-460G11.2,
PPP1R12A, ZNF124, ZNF773, ZNF813, PDS5B, TUT4, ZNF266, SPN, MED17, RESF1, AC004813.1, AFG1L, ZNF280D, ZNF726, CHURC1, LYST, DNTTIP2, RP4-583P15.14, ZNF253, ANGEL2, TECRL, CAMK4, RP11-484L7.2, ZFP82, KLF12,
SCAPER, ODF2L, PIK3C3, ELF2, FRG1HP, ALG11, HELZ, PPM1K, ZNF564, ZNF677, TESPA1, ZNF808, TERF1, ZEB2, DBT, KLRC4-KLRK1, CYB5R4, ZNF644, TMEM192, DNAJB14, SIDT1, IL16, PYHIN1, AC073333.1, SNX13,
ZNF702P, ZSCAN30, CD84, CTD-2554C21.2, APOBEC3G, DYNAP, STK17B, XAF1, ZMYM5, ZNF136, ZNF678, ZNF426, ZNF662, ZNF557, ZNF33B, ARHGAP28, PGGT1B, TRAF3IP3, OPHN1, ERCC6L2, AP002962.1, CCDC144A, ACSM2A, CHD9, TRDMT1,
BRWD1, EMSY, SYCP1, CLN5, GPR22, SMYD4, NLRC3, ZNF680, NRDE2, GVINP1, RP11-646I6.3, ZC3H14, GTPBP10, ZNF681, ZNF471, RCSD1, ZNF141, AC024560.3, ZNF568, CHRM5, MTRFR, SPTLC3, ZNF28, ZNF606, TBC1D32,
PTPRC, PARP8, EPC1, ZNF667, FAM47E, GPR155, DGLUCY, MTO1, BAZ2B, ZNF160, SLC60A2, TUNAR, RP11-157K17.5, PTBP2, CRYBB2P1, CEP97, ZNF626, RNF125, SZT2, INPP4B, EPPIN, TMEM131L, NXNL2, NOPCHAP1, INTU,
LINS1, ANKRD36, ZNF826P, ZNF540, FBXL4, RP11-47I22.4, ZNF544, RP11-583F2.1, EFCAB3, VPS13B, GIMAP4, TTC16, TCAF2, CFAP69, ZNF737, PSMB9, CD8A, LYRM7, SCAI, NFX1, METTL14, SCML4, ZNF519, BCAS3, ZKSCAN3,
RP11-526A4.1, ATM, DPH6, CHP2, ZNG1A, DENND2D, SYT16, ZNF665, WDR89, ERVW-1, PPP2R5C, SPATA6L, ATP5MGL, AL136097.1, XRN1, FBXO15, ZNF33A, RGPD5, MGA, KLRK1, NGLY1, ABCC9, TIGD1, B4GALNT2, RPS6KA5,
FAM228B, CCDC169, SCAND2P, ZNF714, CACNB4, LRRTM4, RP11-307A17.2, ALG13, SLC22A25, TEX35, ORC6, TAMM41, RASA2, STK4, FAM241A, KPNA5, ADAM32, ELMOD3, USP37, PDE6A, ZNF91, PRSS40A, AAK1, GPR174, GAB3
